Gene set: IMR-32
Species: Homo sapiens
Database: Enrichr library DepMap WG CRISPR Screens Broad CellLines 2019
Set type: genes whose CRISPR knockout reduces the fitness of a cancer cell line
Resource: https://depmap.org/

Genes (307):
ABCB10, ABCC3, ABCG1, ABHD13, ACD, ACE, ADAM11, AGAP1, ALG12, AMY2A, ANKRD11, ANTXR1, ARF6, ARHGEF7, ARID3A, ARID3B, ARID3C, ARV1, ASF1B, ASPHD1, ASPSCR1, ATP5MC1, ATP5MG, ATP5MGL, ATP5PO,
ATP6V0D1, B3GNT3, BAK1, BBS9, BCAS3, BCCIP, BCL2, BRIP1, C16orf86, C17orf58, C19orf25, C1QTNF1, CACNG4, CBLN1, CCDC137, CCDC144NL, CCDC43, CCDC78, CCL16, CCR2, CD276, CEACAM6, CEBPA, CENPF, CEP135,
CEP152, CEP55, CFAP97D1, CHLSN, CIMIP2A, CIT, CNIH1, COA5, COG6, COIL, COX10, COX11, COXFA4, CPAP, CR1L, CS, CSH2, CTBP2, CTSF, CWC25, CYB561, CYFIP1, CYP27B1, CYTH1, DCAF6,
DCXR, DGKE, DHX38, DIDO1, DLX3, DMRTA2, DNAJB12, DNAJB6, DND1, DYRK1A, EAPP, EGLN2, EPC2, EPS8L3, ETAA1, F7, FBXO21, FBXO28, FBXW12, FDFT1, FETUB, FOXC2, FOXL2, FRG1, FSAF1,
GATA3, GKN1, GKN2, GOLGA6L10, GOLGA6L6, GOLGA8R, GSTM2, GSTM4, H1-3, H2AC18, H2BC15, H2BC18, H2BC3, H3-3B, H3C1, HCRTR1, HDDC3, HNRNPCL1, HOXD13, HSPA8, HTR7, IER3, IFNLR1, IL24, IRS2,
ITGA9, JHY, KBTBD2, KCNA10, KCNJ4, KLHDC8A, KPNA6, KRTAP10-3, KRTAP10-9, KRTAP15-1, KRTAP19-3, KRTAP21-1, KRTAP5-3, KRTAP5-9, LCE3A, LCN10, LCN8, LIMD2, LIN52, LIN54, LINC02875, LRATD1, LRRC15, LTBP3, LYPD2,
MAD2L1BP, MAFF, MAP1LC3B, MBTD1, MCM10, MEIOC, MEMO1, METTL23, MEX3A, MFSD11, MICOS13, MINDY2, MOK, MPHOSPH6, MPP3, MPPED1, MSI1, MSI2, MSRB1, MT2A, MTRNR2L1, MXRA7, MYCBP, MYCN, MZF1,
NAGLU, NDUFB3, NDUFS3, NFATC2IP, NOL3, NPIPA5, NPIPB6, NPM3, NXT1, OGFOD1, OGFR, OGG1, OLFM4, OR10C1, OR1E2, OR4D2, OR4N2, OR8A1, OSBP, OTP, OVOL2, PALM, PANK3, PCSK9, PDCD6IP,
PER2, PFDN4, PGCKA1, PIK3CA, PIP5K1A, PLA2G12A, PLEKHN1, PLIN2, PNRC2, POC1A, POTEC, PPP6R2, PRKAA2, PRKCA, PRR22, PSAT1, PSMD9, PSMF1, PTMA, PTPRU, QKI, RAB18, RAC3, RALA, RALGPS1,
RAP2A, RARRES2, RBM34, RBM4, RFC1, RFFL, RGMA, RGPD4, RHEB, RHOA, RHOC, RIF1, RPL22L1, RPUSD3, RRAD, RSAD1, RUSC1, SAP130, SATB1, SEPHS1, SET, SETD5, SETX, SGPP1, SHISAL2A,
SIVA1, SLC14A2, SLC16A5, SLC27A2, SLC35G6, SLC39A10, SLC6A6, SLC9A3, SLX9, SMAGP, SMARCA4, SMG8, SOCS3, SOX10, SOX9, SPDYE1, SPMIP3, SQLE, SRD5A3, STRA13, TBL1XR1, TBX2, TEF, TEPSIN, TEX29,
TIGD1, TM2D3, TMEM97, TMT1A, TRABD, TRIP13, TWF1, UBE2C, UBE2O, UBL4B, UPF3A, UQCC2, USH1G, USP17L5, VPS37B, WBP1L, WDR86, WNT5B, WSB2, XTBD1, YPEL1, YWHAZ, ZACN, ZCCHC17, ZFR,
ZNF335, ZNF506, ZNF551, ZNF688, ZNF691, ZNF695, ZSWIM7
